GO term: Krueppel-associated box domain binding
Species: Homo sapiens
Database: Gene Ontology annotations
Description: Binding to a Krueppel-associated box (KRAB) domain of a protein. The approximately 75 amino acid KRAB domain is enriched in charged amino acids, and is found in the N-terminal regions of many zinc finger-containing transcription factors.
Identifier: GO:0035851
Synonyms: KRAB domain binding; Krueppel-associated box binding
Parent terms: is a protein domain specific binding
Aspect: molecular function
Evidence codes: IDA direct assay; IEA electronic annotation

Genes annotated directly (2):
- HDAC1 (histone deacetylase 1): enables, IEA
- TRIM28 (tripartite motif containing 28): enables, IDA PMID:17512541; IDA (has input ZNF10) PMID:17512541; IDA PMID:23665872
